Organism: Rattus norvegicus
Source: miRDB v6.0
Method: targets predicted by MirTarget, scored from 50 to 100; a score above 80 is most likely real

Predicted targets, score 80 to 90 (3):
- Lyve1 (lymphatic vessel endothelial hyaluronan receptor 1)
- Nipal4 (NIPA-like domain containing 4)
- Rapgef5 (Rap guanine nucleotide exchange factor 5)

microRNA: rno-miR-196a-3p
